heterochromatin boundary formation
Xenopus tropicalis, Gene Ontology annotations

A process that forms a boundary that limits the spreading of heterochromatin along a chromosome.

Identifier: GO:0033696
Synonyms: regulation of extent of heterochromatin formation
Parent terms: is a heterochromatin organization; part of heterochromatin formation
Aspect: biological process
Evidence codes: ISS sequence or structural similarity

Genes annotated directly (1):
- trip12 (thyroid hormone receptor interactor 12): acts upstream of or within, ISS
